Signature: Liver_Chiba04_24genes
Species: Homo sapiens
Database: GeneSigDB
Description: Table 3. Genes downregulated (ratio <0.5) by TSA treatment in at least 2 cell lines based on cDNA microarray *Blank entries indicate that data points did not pass the microarray spot of housekeeping genes during data analysis.
Tissue: Liver
Study organism: Human
Platform: IntelliGene Human Cancer CHIP
Source paper: PMID 15452378, Table31

Genes (24):
TP53BP2, CXCL8, ROCK1, HNRNPH1, LAMB1, ITGAV, PELO, EGFR, MAN1A2, MDM2, MAPK6, TOP1, BRCA2, LAMC1, GRB10, PTK2, LIG3, CEACAM1, SNRNP48, TGFB2, BIRC3, DMD, ADAM9, TPR
